platelet-derived growth factor alpha-receptor activity
Mus musculus, Gene Ontology annotations

Combining with platelet-derived growth factor isoform PDGF-AA, PDGF-BB or PDGF-AB to initiate a change in cell activity.

Identifier: GO:0005018
Synonyms: alphaPDGF receptor activity; PDGF alpha-receptor activity
Parent terms: is a platelet-derived growth factor receptor activity
Aspect: molecular function
Evidence codes: IBA biological aspect of ancestor; IDA direct assay; IEA electronic annotation; ISO sequence orthology; ISS sequence or structural similarity

Genes annotated directly (1):
- Pdgfra (platelet derived growth factor receptor, alpha polypeptide): enables, IDA PMID:20110689; IEA; ISS; IBA; 1 more
